Jun (Jun proto-oncogene, AP-1 transcription factor subunit)
Mus musculus, ChIP-Atlas target genes

Method: ChIP-seq peaks within 1 kb of the transcription start site, averaged over public experiments; at most 1,000 genes are listed

Genes ranked by mean peak score (1000):
Creb5, Kbtbd7, Jund, Spag9, Fam53c, Jun, Cic, Ticam1, Tmcc3, Dhrs9, Dusp8, Srxn1, Stk40, Mideas, Cln3, Apobr, Lmna, Cdk4, Ankrd40, Hgf, Usp36, Syt11, Myl12a, Lair1, Nudt18,
Wdfy2, Rtn4, Colgalt1, Rmc1, Asmt, Slc17a8, Tnfaip3, Fblim1, C3ar1, Ppp1r11, Cdt1, Clcn3, H1f8, Tmx4, Mast2, Isy1, Cfap126, S100a3, Zbtb22, Nme1, Rbm25, Trib1, Rela, Slc39a13, Btg2,
Slc35a4, Apbb3, Jmjd1c, Cd14, Gpr35, Ddit3, Ubxn4, Opa3, Slco2b1, Emp3, Dusp3, Tiprl, Pip5kl1, Gusb, Bsdc1, Dusp16, Rcan1, Sipa1l1, Nop58, Fcrlb, Nt5dc3, P2ry6, Usp38, Atp8b4, Dynlt2a2,
Dynlt2a3, Sun1, Capg, Cacul1, Rassf1, Ippk, Arhgap22, Oser1, Trim47, Serf2, Parp16, Abcb8, Clec12a, Chmp4b, Tcte3, Slc45a4, Lilrb4a, Kmt2e, Zfp446, Pcgf5, Ccl4, Sap30bp, Recql5, Garin1b, Tmem71,
Anxa7, Furin, Nf1, Pea15a, Map3k12, Eif4e, Enthd1, Slc39a1, Vps4b, Ermardl1, Atp5f1d, Mtmr4, Ccl3, Prr5l, Ralgds, Atf3, Hspa1l, Hspa1a, Ermardl2, Cd1d1, Plekhn1, S100a10, Elp5, Ctdnep1, Cd63,
Rnf44, Actr1b, Bcl2l13, Ndufa5, Asb15, Emp1, Dctn2, Ermard, Casc3, Ifi204, P2ry14, Atg5, Sestd1, Sh3bp4, Ywhah, Rbks, Babam2, Lilrb4b, Spi1, Nktr, Mrtfa, Got2, Nlrx1, Zbtb21, Ppp1r15a,
Plekha4, Wdr36, Rab3gap2, Dnmt3l, Rccd1, Slc15a3, Rc3h1, Pvr, Phf20, Nr1d1, Tank, Irf5, Agpat4, Fam110a, Rab30, Ttc39a, Ube2b, Nfkbie, Hmga1b, Hmga1, H2-L, H2-D1, Bbs12, Blcap, Slc25a45,
Flvcr2, Ms4a1, Smim3, Rpl26, Ifitm6, Slfn2, Crem, Mrgbp, Myl6b, Ubald2, Neurl3, Ilf3, Itih1, Ist1, Ugt1a7c, Tnfaip6, Ptp4a1, Ppfia3, Fbxo4, Kmt2c, Rad23a, Stmp1, Snx27, Naa80, Tmem229b,
Vim, Prss22, Atosb, Tcta, Rhoa, Smim14, Zc3hav1, Neil1, Lipn, Cxcl10, Bbs5, Ccnl1, Cltc, Pnrc1, Vmp1, Capns1, Bag3, Paip2b, Spty2d1, Lrrc8b, Paxx, Sbno2, Camp, Ppp2r5b, Lrp8,
Dusp10, 1700056E22Rik, Letm1, Gna13, Opn3, Gm11541, Prc1, Atosa, Tnfsf13b, Clic4, Shisa5, Zbtb10, Pik3ca, Ddx5, Cep95, Itgax, Klra2, Foxo3, Fli1, H2-K1, Ssc5d, Ube2h, Socs5, Speg, Cetn4,
Sirpa, Prnp, Prn, Hspa8, H4c1, Cxxc5, H3c1, Mdc1, Havcr2, Rabgef1, Map1lc3a, Arhgap18, Micall1, Gbp3, Yars1, S100pbp, Tagln2, Zfp869, Cep120, Mrpl38, Heca, Aip, Ncapg2, Tomm20, Shld2,
Glud1, Rps6ka2, Gas2l3, Picalm, Tnf, Tyw1, Sbds, Plek, Tspan4, Klf10, Fgd3, Hrh1, Rara, Ifrd1, Cela1, Zfp248, Smim7, Cish, Nlrp3, Dram1, Oxnad1, Dph3, Camta1, Pdcl3, Ifi211,
Srsf2, Mfsd11, Nf2, Syf2, Ptpn23, Sfr1, Sgta, Or8g2, Arl4c, Serpinb8, Ric8b, Atad1, Acer3, Psmb2, Ccni, 2010109A12Rik, Wdfy4, Ifi207, Lactb, Fas, 9930111J21Rik2, Polr2a, Znrf1, Mapre1, Asl,
Entpd1, Oasl1, Sun2, Ifit3b, Phlpp1, Gramd1b, Rhbdd3, Ewsr1, Rhoq, Etf1, Nol8, Cenpp, Srebf2, Cse1l, Csrnp1, Klf6, Stx4a, Tpt1, Mfsd12, Soat2, Mtmr14, Tctn3, Fosl2, Hat1, Ubald1,
Pcna, Mrm1, Uckl1, Ensa, Amz2, Gm17455, Zswim1, Adamts13, Slc35e4, Map3k4, Eif3j2, Eif3j1, Utp18, Mbtd1, Fcrl1, Csde1, Kctd11, Acss2, Rhog, Slain2, Gigyf2, Myl6, Plat, Unk, Ptpn12,
Tcirg1, Ahcyl2, Srsf9, Ube2f, Cd1d2, Uvssa, Fam107b, Trim13, Srp19, Actn4, Maff, Poc1a, Midn, Pccb, Rab15, Tmub2, Rffl, Slc17a5, Dhrs7b, Xrcc1, Cdc42, BC049762, P2rx6, Lrrc74b, Neu1,
Mrps23, Acaa1a, Zscan20, Glg1, Cnksr3, Trappc1, Cntrob, Cycs, Klf11, Pinlyp, Zkscan1, Tgfbr2, Sorbs1, Mrpl45, Arrdc2, Ahnak2, Leng8, Cytip, Klhl21, Tnpo1, Kptn, Hk3, Zfp811, Ilrun, Ppan,
Tmem65, Elf1, Birc2, Gpatch2l, Tgm2, Tfe3, Pdap1, Bud31, Uba7, Dipk1a, Cd300ld3, 2310022A10Rik, Gtf2a1, Osgin1, Crebzf, Rps29, Sptan1, Braf, Chmp7, Atp6v0a1, Rab1a, Myd88, Cdip1, Atf6, Plec,
Mapre2, Dapk3, Eif5, H2aj, Brd2, Rassf5, Btg1, Polr2m, Ccdc15, Ctnnd1, H2-Q4, Sik1, Homer1, Ufsp1, M6pr, Trim80, Pde7b, Samd4b, Mical1, Zfp511, Tubgcp2, Naa35, Zfp335, Tnip2, Ubb,
Ezr, Tbc1d23, Camk2d, Nars1, Nt5c2, Pde4b, Map7d1, Naglu, Clpb, Iqgap3, Gas7, Azin1, Prkab1, Jak2, Ctla2b, H3f3b, Acadvl, Pfdn4, Qars1, Fbrs, Flot1, D16Ertd472e, Frmd4b, Exd1, Chp1,
Pira6, Pgghg, Kxd1, Faf2, Zfp948, Lims1, Iba57, Eif3d, Qtman, C1s1, Ppp1r15b, Malt1, Pafah1b2, Lmbrd1, Hif1a, Hps6, Slc30a5, Hscb, Chek2, Mctp1, Dusp1, Lsp1, Or10aa1, Cyfip1, Zfp959,
Nfkbiz, Hnrnpa2b1, Cbx3, Pld3, Zfp628, Map4, Slc29a1, Arhgap26, Nop16, Higd2a, Pim3, Csf2ra, Galm, Synj2, Abhd11, Rad18, Vps37b, Or5v1, Smarca2, Plekhf2, Slc37a4, Ccdc107, Nfkbia, Klf7, Arih1,
Afg1l, Trmt2a, Ranbp1, Cd44, Sik3, D8Ertd738e, Ufl1, Dnajb5, Itgb7, Uqcrq, Tmem140, Mxd1, Ptpro, Sugt1, Rpl10a, Ddx42, Ccdc47, Elmo2, Tet3, Ralgapb, Hcar2, Spg11, Wdsub1, Arhgap30, Tinf2,
Rbm39, Rhob, Frat2, Zc3h18, Gmfg, Cyth1, Mrpl34, Zfp119a, Mrpl54, Ap1g1, Rab11b, Sgms2, Zbtb12, Ipo5, Lix1, Gpnmb, Slc6a19, Txnl4b, Dhx38, Rpl22, Irf2bpl, Nup54, H4c3, Eif5a, Gvin1,
Gvin2, Tmem250, Zyx, Atf4, Dnajb2, Atxn1, Zwint, St7, Cstb, Tlr9, Slc25a25, Ric8a, Bet1l, A630001G21Rik, Tmem41b, Hacl2, Cox18, Zfp868, Gpat3, Ascc3, Eef2, Zfp593, Ift57, Gosr2, Arl14ep,
Rpp38, Atp6v0e, Evi2a, Evi2, Pde2a, Zfp219, Hjurp, A730008H23Rik, Def8, Dhcr7, Nfe2l1, Mlst8, Cd151, Bin1, Gpr84, Cmtm3, Akt3, Zfand2a, Klk1b11, Papola, Rhoj, Zfp91, Lpxn, Galnt11, Emc7,
Daam1, Tubb6, Snrpa, BC024978, Mylpf, Ino80, Ints9, Hmbox1, Fam227b, Dtwd1, Dnajc12, Rtp4, Wasf2, Slc3a2, Eef1a1, Sema6b, Uspl1, Retsat, Elmod3, Ifnar1, Higd1a, Casp8ap2, Akr1b8, Mcub, Hlcs,
Nolc1, Sertad2, Cyp4f18, Hipk1, Tmem230, Cd300ld, Zcwpw1, Vipas39, Kifc1, Pold3, Myadm, Ubn1, Glyr1, Fabp4, Tgif1, Clec4a1, Paqr7, Clcn4, Gatad2a, Osbpl11, Ppp2ca, Trib3, Sult2b1, Mepce, Atp1a3,
Cyp4v3, Mrpl52, Ndufa10, Ca13, Ccdc186, Ypel4, Sdhc, Mpz, Sertad1, Anxa2, Slc35f5, Hspb7, Ctnnbip1, Cd244a, Htr2b, Hrob, Cbx8, Abhd8, Xaf1, Efcab14, Dab2ip, Oga, Orai2, Tpm4, Ccdc134,
Lrp1, Tdg, Hilpda, Ttc1, Thrap3, Nckap1l, Dvl1, H4c14, Lsm4, Mien1, Nampt, Bacc1, Cd5, U2surp, Glrx, Atrnl1, Cfp, Riok2, Ubap1, Hexim2, Sspn, Senp2, Stxbp3, Arl11, Arf4,
Zfyve27, Pcyt1a, Snx15, Zgrf1, Larp7, 9930111J21Rik1, Slc11a1, Wdr45, Mafk, Lrrc8a, Runx1, Septin7, Lactb2, G3bp1, Erap1, Tbc1d10b, Cst3, Mt1, Arfgap2, Btbd8, Rangap1, Hivep1, Gatad2b, Gtpbp4, Lrrc49,
Diaph1, Lancl2, Eif1, Il23a, Isg20, Ebi3, Tecpr2, Cinp, Septin11, Zfp697, Ndel1, Zdhhc12, Zswim7, Ttc19, Fus, Dhx33, Mafg, Crocc, Pbdc1, Nup58, Ypel5, Irf2, Tpcn2, Fxyd5, Mrpl16,
Zkscan6, Rlbp1, Clcn7, Plin3, Pira7, Pira4, Pira11, Gm14548, Dhx16, Dyrk1a, Gpbp1, Usp22, Snx10, Churc1, Dtx4, Hal, Ppp1r10, Tmem183a, Camkk2, Timm13, Pot1a, Acot7, H4c8, Helz2, Tmem39a,
Zfp438, Rrp9, Parp3, Neurl2, Ctsa, Cxcl2, Ccr1, Hinfp, Ep300, Tmem154, Ubn2, Sde2, Ing3, Ctrc, Chmp3, Fignl1, Kifc5b, Dmpk, Vamp3, Wiz, Phldb1, Taldo1, Zscan22, Gne, Mlxip,
Atp5mc1, Ext1, P2ry10b, Ptpn22, Wdr13, Raly, Rpl27, Gtpbp8, Ap2a1, Adnp2, Ppard, Cav2, Inpp5a, Spsb3, Nubp2, Txndc11, Prkrip1, Styxl1, Mdh2, Pla1a, Slamf7, Kcnn4, Slco4a1, Gbp7, Nab1,
Hibch, N4bp3, Dohh, I830077J02Rik, Ccl12, Dcaf1, Ugt1a6a, Flrt3, C1s2, Supt5, Chka, Kat2b, Scimp, Wdr62, Mterf1a, Fbxo33, Dguok, Plk3, Zfand5, Hspa5, Pold4, Ell, Cmc2, Cenpn, Lmbr1l,
Bcl2a1b, Ehd4, Litaf, BC005537, Ppp2r2d, Mapk1ip1, Mvk, Mmab, Slamf9, Laptm5, Morf4l1, Txnip, Bpifc, Zfp119b, Yju2, H2-Q8, H2-Q6, Elmod2, Ptpre, Zswim4, Pabpc4, Ahi1, Psme2, Map3k6, AW549877,
Lpar6, Lrrc59, Hspa1b, Ddi2, Alg9, Ly6a, Smc3, Por, Zfp386, Kcnab3, Herc2, Nos2, Il18, Bco2, Esyt1, Dph5, Lgals8, Pdcd7, Snu13, Tmem33, Zfp764l1, Eif6, Tbc1d9, Hnrnpa3, Parp2,
Trex1, Slc31a1, Fkbp15, Rnft1, Upp1, Tfg, Hsp90aa1, Srpk2, Med15, Ctbs, Calm3, Gbp2, Clcf1, Cwc25, Txnrd1, B4galt7, Esyt2, Fgd4, Adgrg1, Ttpal, Rfc4, Mterf1b, Mydgf, Clec4e, Adissp,
Uap1, Dclre1c, Nabp2, Cox17, Dbt, Ufsp2, Cfap96, Denr, Atxn7l1, Adnp, Akirin1, Atg101, Tnfaip1, Ift20, Ube2q1, Chaf1b, Tjap1, Rrp12, Slc49a4, Dgat1, Esrra, Acod1, Polq, Abhd16a, Snapc5
